# ZBTB18 (zinc finger and BTB domain containing 18)

Organism: Homo sapiens
Source: ChEA3 tissue library, other lower GI
Content: genes co-expressed with the factor in samples of this tissue

Co-expressed genes (300):
SCARB2, CPOX, TWF1, FAM8A1, SLC25A46, SERP1, PLEKHF2, TM9SF3, RAB14, MICU2, CPNE3, PPP3R1, LEMD3, PAIP1, PRELID3B, FAM76B, SLC25A40, NDFIP1, SCOC, LYPLA1, DLAT, RNF11, AZIN1, SRP9, DCK,
G3BP2, UBA5, CREBZF, PTBP3, MINPP1, LIG4, CD164, RAD23B, PLPP6, PAX6, TMEM123, ZDHHC20, PDIK1L, FBXO28, CD46, ZNRF2, PRDM10, KCTD9, RRM2B, SLC10A5, TLK1, NXT2, CMTR2, ARF6, ETV3,
CGGBP1, GTF2A1, MARCHF5, AGL, SLC35B3, UBL3, RAB10, ZNF770, FNBP1L, TRMT1L, UBA3, FBXO11, PPP4R3B, TAF5, LMBRD1, ZNF664, PCMTD1, FAR1, HNRNPK, UHMK1, TMED7, RCOR3, LANCL1, ACTR2, DCAF17,
NDUFA5, DPP8, MIER3, NUDT12, PPTC7, TMEM87B, UBE2D3, DLD, ARL13A, CPEB3, PRPF39, GABPA, MYSM1, FMR1, TRAPPC13, IMPG1, PHF10, CALM2, AP1S2, TLCD4, UBQLN1, IMPACT, ZNF24, FAM199X, NAA30,
SMIM15, PPM1A, PDCD6IP, CNOT6, MBTD1, SRSF1, ORMDL1, VAMP4, VPS26A, CDKN1B, YWHAZ, TRAPPC6B, ZNF833P, SYPL1, YES1, SUCLA2, CLDN12, VAMP7, ELMOD2, RBM18, PPP1CB, SLC19A2, HNRNPH2, COPS2, STXBP3,
TMEM263, RBM27, ZBTB33, TMTC3, MIS12, AC069282.6, RAB5A, CBFB, BCAS2, SLC30A9, SCYL2, PPP4R2, SCML1, RB1, RNF139, SLC25A36, LYSMD3, BROX, ZXDB, ABHD13, PNRC2, GMCL1, DCLRE1A, BNIP2, CAPZA1,
YAP1, TM9SF2, TMX3, PABIR2, ALG6, ZDHHC2, FCF1P2, ZRANB2, SPAST, ABHD17B, CTD-3105H18.4, MSTN, MFSD8, CTD-2623N2.3, ZBTB6, IPO7, CARNMT1, ARL15, IGIP, STAM2, GXYLT1, BIRC2, SOCS6, HNRNPH1, LAMTOR3,
SMIM13, VN1R81P, CMPK1, UBE2G1, LIN9, RWDD4, PUM2, FBXO3, LMBRD2, FASTKD3, GNAQ, RCHY1, GOLT1B, MANEA, RP11-517P14.7, GPD2, ELOCP19, RP11-255H23.5, ATAD1, LRRC40, TLCD4-RWDD3, CH17-258A22.4, C4orf33, FBXL3, EGLN1,
BBS10, CERT1, PAIP1P1, FBXL17, NEDD1, UBE2K, AK3, TRUB1, ENPP4, CTAGE7P, TTC13, CHUK, TTC14, POLI, RNFT1, CALM2P2, KDM1B, AC008914.1, CCNJ, MTFR1, CNEP1R1, PPP4R3A, RP3-468K18.6, NUDT21, PCMTD2,
ZBTB2, RP11-397J20.1, AGPS, GDI2, TRIM60P18, ZFP91, SLC35A1, MOSPD2, ZNF572, USO1, DCUN1D1, MSL2, BORA, USP14, FAM20B, ZMPSTE24, IPMK, EXOC8, FASTKD1, PEX3, PTGES3P2, YOD1, TP53INP1, TMED2, MEGF9,
GTF2H2C_2, LNX1, PCNP, RANP4, SNX14, CDK8, RP11-110I1.5, LRIT3, HS2ST1, PAXBP1, CASD1, ERI2, TBC1D23, ABCB10, UBE2FP3, OSTCP1, STT3B, AP1AR, STRN, DCUN1D4, ZNF146, RP11-585F1.6, BMI1, CTD-2062F14.2, VPS36,
HNRNPA2B1, CD2AP, FPGT, PAN3, FAM111A, INTS2, ABI1, SLC25A24, ZDHHC17, TMEM170B, DESI2, CTD-2561J22.2, C2CD5, RANBP6, YTHDC2, TNKS2, CDC50A, DYNC1LI2, CYCSP34, RP11-26J3.4, NADK2, DDX3X, PGRMC2, ZNF204P, ZFP69
